Charcot-Marie-Tooth disease type 4F
Caenorhabditis elegans, Alliance of Genome Resources disease annotations

A Charcot-Marie-Tooth disease type 4 that has material basis in homozygous or compound heterozygous mutation in the periaxin gene (PRX) on chromosome 19q13.

Identifier: DOID:0110193
Synonyms: Charcot-Marie-Tooth disease, demyelinating, type 4F; CMT4F
Parent terms: is a Charcot-Marie-Tooth disease type 4; is a autosomal recessive disease
Evidence codes: IEA electronic annotation

Associated genes (2):
- spp-11 (Leguminosin group485 secreted peptide;Saposin B-type domain-containing protein;Saposin-like protein 11): implicated via orthology, IEA based on PRX (Hsa)
- T19B10.5 (PDZ domain-containing protein): implicated via orthology, IEA based on PRX (Hsa)
